# CUX2 human tf ARCHS4 coexpression

Organism: Homo sapiens
Source: Enrichr library ARCHS4 TFs Coexp
Set type: genes whose expression correlates most with the named gene across public RNA-seq samples
Resource: http://amp.pharm.mssm.edu/archs4

Genes (299):
ABAT, ABI2, AC159540.14, ADAM22, ADCY1, ADD2, ADGRB2, ADGRL1, ADGRL3, ADRA2A, AGXT, AK5, ANK2, ANK3, ANKRD24, ANKRD36, ANKRD36C, ANO7, APBA1, APBA2, APC, APC2, APLP1, ARHGAP21, ARHGAP33,
ARHGEF7, ARHGEF9, ARNT2, ASTN1, ASXL3, ATCAY, ATP1A3, ATP2B2, ATP6V0A1, ATP9A, AUTS2, B3GAT1, B4GALNT4, BRSK1, BRSK2, BSN, CA11, CACNA1G, CACNA2D1, CACNG3, CACNG7, CADM2, CADM3, CALM1, CALM3,
CAMK2A, CAMKV, CAMSAP2, CASKIN1, CDH4, CDK5R1, CDK5R2, CELF3, CELSR3, CEP170, CHD3, CHD5, CHL1, CHN1, CHRM1, CHRNA4, CLCN4, CLIP3, CLSTN3, CLVS2, CORO2B, CPB2, CPEB3, CRACD, CRMP1,
CSRNP3, CTC-563A5.4, CTIF, CTNNA2, CTNND2, CTTNBP2, CYP2C9, CYP4A11, DCHS1, DCLK1, DCLK2, DDN, DIRAS1, DISP3, DLG2, DLG4, DLGAP1, DNAAF9, DNM1, DOCK3, DOK6, DPYSL2, DPYSL3, DPYSL5, DSCAML1,
ELAVL3, ENC1, EPHA5, FAM131B, FAM163B, FAM168A, FAT3, FOXG1, FRMPD4, FSD1L, FUT9, GABBR1, GABBR2, GABRA4, GDI1, GNAO1, GPRIN1, GRIA2, GRIK5, GRIN1, GRIN2B, GRM7, HAO1, HECTD4, HPCAL4,
HPR, HRG, HSPA12A, ITIH1, ITSN1, JPH3, JPH4, KALRN, KCNA2, KCNC2, KCNH5, KCNJ4, KCNJ9, KCNQ2, KCNS1, KIAA1549, KIAA1549L, KIDINS220, KIF1A, KIF1B, KIF21A, KIF21B, KIF26B, KIF3C, KIF5A,
KIF5C, KLK4, LHFPL4, LINGO1, LMTK3, LONRF2, LRRC7, MAGEE2, MAP1B, MAP2, MAPK8IP1, MAPK8IP2, MAPT, MAT1A, MATCAP1, MCF2L, MEF2C, MGAT5B, MN1, MPPED1, MYO5A, MYRIP, MYT1L, NBEA, NCAM1,
NCAN, NCDN, NCS1, NDRG4, NEFL, NEO1, NFASC, NGEF, NMNAT2, NPTXR, NRXN2, NSG2, NTRK3, NYAP1, OLFM1, PACSIN1, PAK5, PBX1, PCDHGC5, PCLO, PDZD4, PHACTR3, PHF24, PIANP, PIP4K2B,
PLPPR5, PLXNA2, POU3F2, POU3F3, PPFIA2, PPP2R2B, PPP2R2C, PRKAR1B, PRR36, PRRC2B, PRRT2, PRSS51, PSD, PTPRD, PTPRS, R3HDM1, RAB3A, RAB6B, RBFOX1, RBFOX2, RERE, RGS7BP, RIMS3, RIMS4, RP3-403A15.5,
RPH3A, RTN4, RUFY3, RUNDC3A, RUNX1T1, SATB2, SBK1, SCAMP5, SCN2A, SCN2B, SCN3A, SCN3B, SCN8A, SEPTIN3, SEPTIN5, SETBP1, SGIP1, SHANK2, SHC2, SHC3, SLC12A5, SLC17A7, SLC22A17, SLC22A23, SLC44A5,
SLC45A3, SLC6A17, SLC6A7, SLC8A1, SLC8A2, SLITRK1, SNAP91, SNPH, SOBP, SPTAN1, SPTBN2, SPTBN4, SRCIN1, SRGAP3, SRRM3, STXBP1, SULT4A1, SV2A, SV2B, SYN1, SYN2, SYP, SYT1, SYT11, SYT7,
TAT, TCF4, TENM4, THRA, TMEM130, TMEM151B, TMEM178B, TMEM59L, TMOD2, TRIM2, TTBK1, TUBB2B, UGT1A3, UNC13A, UNC5A, VAMP2, VSNL1, WASF1, WNK2, YWHAG, ZBTB18, ZNF532, ZNF608, ZNF704
